# WP405 Eukaryotic Transcription Initiation

Organism: Homo sapiens
Source: miEAA, miRWalk Pathways mature

microRNAs (68):
hsa-let-7a-5p, hsa-let-7b-5p, hsa-let-7c-5p, hsa-let-7e-5p, hsa-let-7f-5p, hsa-miR-1-3p, hsa-miR-100-5p, hsa-miR-10a-5p, hsa-miR-10b-5p, hsa-miR-1180-3p, hsa-miR-122-5p, hsa-miR-1226-3p, hsa-miR-124-3p, hsa-miR-1260b, hsa-miR-1268a, hsa-miR-1296-5p, hsa-miR-1301-3p, hsa-miR-132-3p, hsa-miR-145-5p, hsa-miR-146a-5p, hsa-miR-149-5p, hsa-miR-155-5p, hsa-miR-15a-5p, hsa-miR-16-5p, hsa-miR-17-3p,
hsa-miR-17-5p, hsa-miR-186-5p, hsa-miR-192-5p, hsa-miR-193b-3p, hsa-miR-21-5p, hsa-miR-215-5p, hsa-miR-221-3p, hsa-miR-222-3p, hsa-miR-24-3p, hsa-miR-26b-5p, hsa-miR-30a-5p, hsa-miR-30d-5p, hsa-miR-320a-3p, hsa-miR-324-3p, hsa-miR-324-5p, hsa-miR-328-3p, hsa-miR-331-3p, hsa-miR-339-5p, hsa-miR-33a-5p, hsa-miR-34a-5p, hsa-miR-361-5p, hsa-miR-365a-3p, hsa-miR-374a-3p, hsa-miR-374b-5p, hsa-miR-378a-5p,
hsa-miR-423-3p, hsa-miR-423-5p, hsa-miR-454-3p, hsa-miR-455-3p, hsa-miR-484, hsa-miR-542-3p, hsa-miR-615-3p, hsa-miR-625-5p, hsa-miR-652-3p, hsa-miR-7-5p, hsa-miR-744-5p, hsa-miR-766-3p, hsa-miR-92a-3p, hsa-miR-92b-3p, hsa-miR-93-5p, hsa-miR-98-5p, hsa-miR-99a-3p, hsa-miR-99a-5p
